Transcription factor: HOXA7 (homeobox A7)
Species: Homo sapiens
Database: ChEA3 tissue library, brain
Content: genes co-expressed with the factor in samples of this tissue

Co-expressed genes (300):
HOXA9, RPS21, RPL38, SNRPF, RPS20, EIF5AL1, RP11-621K7.1, RPL36, RPS17, NACA, RPS12P5, CTB-63M22.1, RPL24, AC006386.1, AC012005.1, RPL13, RPL28, RPS10, BTF3, FAM110A, ID3, RPS13, H3-3A, RPS4XP22, RPL11,
RPL22, RP11-36C20.1, RPL17-C18orf32, NACA4P, AC010970.2, RPL12, RPLP0P2, RPL35, TRAJ43, RP11-529J17.5, TAAR7P, CH17-60O17.1, AC015818.6, RP11-147B8.2, RP4-655L22.5, IGHV1-68, AC017019.1, RP13-34L8.8, RP11-275O4.4, CT47A10, CT47A2, CT47A3, CT47A4, CT47A5, CT47A8,
CT47A9, CTD-2151L9.2, RPL35AP12, RPL7AP13, CTD-3216D2.4, PRR20FP, RP11-31A23.1, ELOCP12, ELOCP6, RP13-77O11.8, SSX15P, RP11-408E5.8, GU182353.5, GU182355.5, RP11-1437A8.2, IGHJ1P, AC005042.1, AC006499.9, AC008622.1, AC010518.2, AC011380.1, AC012363.1, AC016734.1, AC022210.1, AC026449.1,
AC055866.1, AC063956.1, AC063956.2, AC069499.1, AC073130.2, AC098784.1, AC104581.1, AC105009.1, AL135842.1, AL138751.1, AL158839.1, AL162426.1, AL356135.1, AP001888.1, CH17-184J24.5, CR759815.1, CR847794.1, CT476828.15, CT476828.7, CT476828.8, GU182339.12, GU182339.6, GU182343.5, GU182347.12, GU182352.6,
GU182354.3, GU182354.5, GU182358.3, IGHD1-1, IGHD1-14, IGHD1-20, IGHD1-26, IGHD1-7, IGHD1OR15-1A, IGHD1OR15-1B, IGHD2-15, IGHD2-2, IGHD2-21, IGHD2-8, IGHD3-16, IGHD3-22, IGHD3-3, IGHD3-9, IGHD4-11, IGHD4-17, IGHD4-23, IGHD4-4, IGHD4OR15-4A, IGHD4OR15-4B, IGHD5-12,
IGHD5-18, IGHD5-24, IGHD5-5, IGHD5OR15-5A, IGHD5OR15-5B, IGHD6-13, IGHD6-19, IGHD6-25, IGHD6-6, IGHD7-27, IGHVIII-22-2, MICG, NMTRS-TGA3-1, RP1-66C13.2, RP11-145M9.2, RP11-157B13.10, RP11-324E6.8, RP11-467N20.8, RP4-655C5.7, RP6-166C19.18, RP6-166C19.23, TEX28P1, TEX28P2, TRBD1, TRDD1,
TRDD2, TRDD3, USP9YP24, VN1R105P, WI2-1043J20.1, XXBAC-BCX105G6.11, ZNF736P12Y, IGLV3-30, IGHD2OR15-2A, IGHD2OR15-2B, GU182360.3, RP11-395E19.5, RP11-586K12.7, KRT18P53, AL049872.1, AC018902.1, RP11-564H18.1, TSPY16P, AC007322.5, RP5-1021I20.7, REXO1L9P, CH17-184J24.3, CH17-184J24.4, CH17-220P3.1, CH17-220P3.2,
CH17-220P3.3, RP11-453N3.7, MTND1P1, IGHV1-12, RP11-651H2.1, RP11-468N14.3, TSPY18P, TSPY19P, TRBJ2-1, HSFY7P, HSFY8P, IGKV2-36, RP11-434J24.3, ELOCP35, RP11-552E4.4, TSPY21P, CHEK2P5, DNAJC19P3, IGHVII-67-1, AC009121.1, RP11-163I18.2, RP11-736K12.1, IGLJ4, RP6-166C19.17, RP6-166C19.20,
RP11-27G13.5, LL22NC03-102D1.16, AC078974.2, IGHVIII-26-1, RP11-147B8.3, RPS29P28, ZYXP1, MTND2P3, IGHV3-65, LCE3B, RP11-790L1.3, IGHVIII-67-3, IGHV1-14, AC010655.1, MTND3P20, GS1-388B5.8, IGKV2-4, CT47A6, RP11-56L13.6, AC010518.3, RP11-373F14.1, RP11-366N18.5, RP1-249C1.1, RP11-378N18.1, AC006445.1,
IGKV3D-31, RP11-443C10.3, RP11-429G17.2, ZNF736P4Y, RFPL4AP7, IGHVII-65-1, IGHJ2P, CTD-2054H24.1, CTHRC1P1, RP11-390C19.1, RP11-726G23.6, RAB9AP1, RAB9AP3, RP11-467N20.11, RP5-1004I9.2, RP11-726G23.3, CDY2B, KRTAP9-10P, HSFY6P, PGBD4P6, PLCE1P1, RP11-417P24.1, RP3-433G13.1, RP11-303G3.10, IGHV1OR16-2,
IGKV2D-36, RPL37P21, RP11-413N13.1, RCC2P2, RP11-75A5.1, AC007274.5, RP11-373F14.2, CTD-2526L21.2, AC007967.2, RP11-768G3.1, HPRT1P3, RP13-77O11.12, RP11-790I12.4, CTC-360J11.6, IGHJ3P, ELOCP13, RP1-43O17.2, AC003958.6, RP11-539E17.3, TRAPPC2P5, RP1-300I2.3, AB019438.66, RP11-485B17.3, RP11-448N11.3, IGLV3-17,
MTND3P24, RP11-380N8.6, SPRR2C, RP5-1193P9.2, RP11-432M8.4, DUX4L1, DUX4L2, DUX4L3, DUX4L5, DUX4L6, RP3-380C13.2, IGKV2-18, RP11-473E1.1, RP11-32B5.4, KRTAP9-11P, RP11-313I2.8, FAM8A5P, CT476828.1, CT476828.10, CT476828.12, CT476828.13, CT476828.14, CT476828.16, CT476828.17, CT476828.18
